Organism: Mus musculus
Source: Alliance of Genome Resources curated wild-type expression
Aspect: anatomical structure

Genes expressed here (9):
- Calca (calcitonin/calcitonin-related polypeptide, alpha): (TS25, immunohistochemistry) PMID:18985716; (TS24, immunohistochemistry) PMID:12815622; 3 more
- Isl1 (ISL1 transcription factor, LIM/homeodomain): (TS23, immunohistochemistry) PMID:18985716; (TS25, immunohistochemistry) PMID:18985716
- Mid2 (midline 2): (TS22, RNA in situ) PMID:10400986
- Nkx2-1 (NK2 homeobox 1): (TS23, immunohistochemistry) PMID:21364918; (TS23, immunohistochemistry) PMID:18985716
- Pax8 (paired box 8): (TS24, RNA in situ) PMID:1723950; (TS23, immunohistochemistry) PMID:21364918
- Tg (thyroglobulin): (TS22, RNA in situ) PMID:12815622; (TS23, RNA in situ) PMID:12815622; 1 more
- Tpo (thyroid peroxidase): (TS26, RNA in situ) PMID:12815622; (TS22, RNA in situ) PMID:12815622
- Tshr (thyroid stimulating hormone receptor): (TS26, RNA in situ) PMID:12815622; (TS23, RNA in situ) PMID:12815622
- Zfp750 (zinc finger protein 750): (TS23, RNA in situ) PMID:21267068

Structure: thyroid gland lobe
Identifier: EMAPA:18196
Parent terms: part of thyroid gland
Child terms with annotated genes: thyroid gland left lobe (3); thyroid gland right lobe (3)
